GO term: glycolipid translocation
Species: Caenorhabditis elegans
Database: Gene Ontology annotations
Description: The translocation, or flipping, of glycolipid molecules from one monolayer of a membrane bilayer to the opposite monolayer.
Identifier: GO:0034203
Parent terms: is a lipid translocation; is a glycolipid transport
Aspect: biological process
Evidence codes: IBA biological aspect of ancestor; ISS sequence or structural similarity

Genes annotated directly (1):
- rfth-1 (Man(5)GlcNAc(2)-PP-dolichol translocation protein RFT1): involved in, ISS; IBA
